Organism: Homo sapiens
Source: DSigDB
Evidence: text mining of abstracts

Genes named with it (2):
- EREG (epiregulin): PMID 22253418, 24512013, 22580036, 19800779, 20043267
- ESR1 (estrogen receptor 1): PMID 24019253, 22694330, 21410552, 20089883, 23946113, 22824334

Compound: COUMESTROL
